GO term: endosome
Species: Nakaseomyces glabratus CBS 138
Database: Gene Ontology annotations
Description: A vacuole to which materials ingested by endocytosis are delivered.
Identifier: GO:0005768
Parent terms: is a cytoplasmic vesicle; part of endomembrane system
Child terms with annotated genes: late endosome (5); endosome membrane (2); ESCRT complex (1)
Aspect: cellular component
Evidence codes: IDA direct assay; IEA electronic annotation

Genes annotated directly (1):
- DAP1 (Dap1p): located in, IDA PMID:23496820

Genes annotated directly: located in, IEA (5):
CAGL0E06160g, CAGL0I08833g, CAGL0H03003g, VPS30, APS1

Further genes annotated to more specific terms (7):
CAGL0G01430g CAGL0I07095g CAGL0K00869g CAGL0J04312g PEP12 CAGL0E06226g CAGL0M08008g
